GO term: RNA polymerase II CTD heptapeptide repeat kinase activity
Species: Canis lupus familiaris
Database: Gene Ontology annotations
Description: Catalysis of the reaction: ATP + RNA polymerase II large subunit CTD heptapeptide repeat (consensus YSPTSPS) = ADP + H+ + phosphorylated RNA polymerase II.
Identifier: GO:0008353
Synonyms: RNA polymerase II carboxy-terminal domain kinase activity
Parent terms: is a protein serine/threonine kinase activity; is a RNA polymerase II CTD heptapeptide repeat modifying activity
Child terms with annotated genes: RNA polymerase II CTD heptapeptide repeat S5 kinase activity (1)
Aspect: molecular function
Evidence codes: IBA biological aspect of ancestor; IEA electronic annotation

Genes annotated directly (3):
- CDK12 (cyclin dependent kinase 12): enables, IEA; IBA
- CDK13 (cyclin dependent kinase 13): enables, IEA; IBA
- CDK9 (cyclin dependent kinase 9): enables, IEA; IBA

Genes annotated directly: enables, IEA (7):
- CDK1 (cyclin dependent kinase 1)
- CDK11 (cyclin dependent kinase 11)
- MAPK1 (mitogen-activated protein kinase 1)
- CCNK (cyclin K)
- CDK7 (cyclin dependent kinase 7)
- CDK8 (cyclin dependent kinase 8)
- DYRK1A (dual specificity tyrosine phosphorylation regulated kinase 1A)
